Relations of Saccharomyces cerevisiae HAT1 in curated interaction databases, through Pathway Commons

HAT1 interacts with CCR4 (BioGRID) [PMID 29158339]; CCT2 (IntAct) [PMID 19536198]; CPA1 (IntAct) [PMID 16429126]; CPA2 (IntAct) [PMID 16429126]; ELA1 (IntAct/BioGRID) [PMID 11805837]; MCM2 (BioGRID) [PMID 11805826]; OCA2 (BioGRID) [PMID 20404084]; ORC1 (IntAct/BioGRID) [PMID 16554755, 17880717, 20595233]; ORC2 (IntAct/BioGRID) [PMID 16554755, 17880717]; ORC3 (IntAct/BioGRID) [PMID 16554755, 17880717]; ORC4 (IntAct/BioGRID) [PMID 16554755, 17880717]; ORC5 (IntAct/BioGRID) [PMID 16554755, 17880717]; ORC6 (IntAct/BioGRID) [PMID 16554755, 17880717]; PRO1 (IntAct) [PMID 16429126]; PSD2 (IntAct) [PMID 16429126]; RPL37A (IntAct/BioGRID) [PMID 16554755]; RPL38 (IntAct) [PMID 16429126]; SSA1 (IntAct/BioGRID) [PMID 19536198]; SSA2 (IntAct) [PMID 16429126, 19536198]; USO1 (IntAct) [PMID 16429126].